Organism: Homo sapiens
Source: ChEA3 tissue library, brain
Content: genes co-expressed with the factor in samples of this tissue

Co-expressed genes (300):
EGFL6, WNT2B, TPBG, DUSP6, TMEM64, RSPO3, RDH10, MS4A6A, CDH6, GLIS3, GNG11, COLEC12, LPAR4, ZIC5, EMC2, WLS, MEST, MSX1, RPL31P35, FZD3, MARCKS, AC006335.2, PON2, MOB1A, FGF23,
SRSF6, PPP1CB, LRATD2, CBLN1, SPARC, CALM2, BAMBI, MORF4L1, SLITRK6, CSNK1A1, CNTNAP2, ATP11C, TMEM263, ENAH, SNRPGP10, ARPC5, SDC2, C6orf62, C3orf80, CAMK2D, TSPAN6, DCDC2, TGIF1, SPRY2, FTLP2,
RPS10P14, GDPGP1, DLK1, SMIM30, UBE2W, REEP3, SEC22B, SPRY1, CAPZA1, SPTSSA, FNDC3B, SDCBP, OTX2, ARF6, DDAH1, CRYZ, CTBS, LPP, SFTA3, CADM1, ATP6V1G3, TMEM65, NHSL1, ID1, RP11-124G5.1,
RPE65, CA12, PAFAH1B2, ZIC1, OSTC, BTBD9, EIF4E, CNNM2, CTB-96E2.2, CDK6, TMTC3, CPNE8, ZIC2, SNX22, AC009961.2, STMP1, TRDN, GDF7, PALLD, BPTF, ZNF521, TMEM33, LRRC69, RNF217, ZFHX4,
RND3, BMP2, LMX1A, SINHCAFP3, TMEM47, DAB2, EPS8, IGDCC4, ETV5, SYNC, TCEAL8, TMEM41B, OR7E29P, PTEN, ATP6V1C2, RPS14, MS4A8, ZIC4, BCAT1, OTX1, SRGAP2C, LRRC77P, AC024592.12, ARHGAP18, NEDD1,
SLC7A8, SAR1A, SNTB1, TASOR, COL4A5, WNT10B, ETV4, PDE3A, MS4A4A, GCNT1, TRPM3, IL17RD, RHOT1P3, TUSC3, RP11-389O22.5, RAP2C, RSPO1, IAH1, WTAP, DECR1, B3GALT1, TAF13, TPT1, CRH, EPHA7,
TRIM13, CHP1, TEX35, RHOJ, ABCA1, TSPYL1, KCNJ15, NDFIP2, RPL31P59, TMED7, TNNT1, CLDN1, LCLAT1, IBTK, RFX3, DPP10, RP4-612B18.3, RP11-4M23.7, TMEM50B, NSRP1, RBM47, NECTIN3, RP11-420K14.3, C5orf22, SLC39A9,
APCDD1, JKAMP, CCL2, CCNG1, EFHC1, BMPR1A, AXIN2, TOR1AIP2, DAD1, AEBP2, RCN2, ARL5A, STRN3, GAS1, RPL7P54, PPIC, RP11-229M1.2, SLC71A1, RPL21P43, CMTR2, ETNK1, FGF12, REV3L, TENT5A, LCTL,
PPP1R12A, SAT1, C1orf56, SOX9, TP53INP1, RPL17P1, SLC5A3, COL4A6, ATRX, SEPTIN2, PTPRG, MAPK1IP1L, ZBTB26, ORAI3, SFT2D1, NBPF14, TMED4, POLR2K, DNAJC3, IFNGR1, PATE4, MRPL42, SLFN12, RO60, ZNF302,
LDHAL6CP, MAP3K1, EYA4, AP000354.2, ZFX, SUB1, RP11-85G20.1, RP11-941H19.2, RSPRY1, PRR27, FYTTD1, VPS35, SOX6, FTLP8, DPY19L1, RPL7P13, RAB18, KCNJ3, CCDC80, CD164, CRK, MOB1B, CAPZA2, RP11-420K14.2, STT3A,
PEX2, MMRN1, RIN2, HAPSTR1, CITED2, LEPROT, ERLIN2, ZFYVE16, TMBIM6, PRDX3, CRISPLD1, SERINC5, GALNT12, DKK2, SAR1B, ARFIP1, SLC35F1, STXBP3, ST6GALNAC3, TCTN2, CALU, STAG2, SMARCA1, SENP5, SKP1,
RBIS, SP100, GSTP1, PGM3, SELENOF, ADAMTS3, RPS3AP26, BZW1, NCK1, FABP7, SEMA6A, UBA6, ALDH9A1, RPL15, AC007969.5, RP11-1396O13.2, SELENOK, ERO1B, COMMD6, RPSAP48, NPHP3, MAGT1, ZFAND6, TSPAN3, GPR32

Transcription factor: MAF (MAF bZIP transcription factor)
